# Signal amplification

Organism: Homo sapiens
Source: Harmonizome dataset Reactome Pathways 2014
Set type: pathway

Genes (32):
- GNA11 (G protein subunit alpha 11)
- GNA13 (G protein subunit alpha 13)
- GNA14 (G protein subunit alpha 14)
- GNA15 (G protein subunit alpha 15)
- GNAI1 (G protein subunit alpha i1)
- GNAI2 (G protein subunit alpha i2)
- GNAI3 (G protein subunit alpha i3)
- GNAQ (G protein subunit alpha q)
- GNAT3 (G protein subunit alpha transducin 3)
- GNB1 (G protein subunit beta 1)
- GNB2 (G protein subunit beta 2)
- GNB3 (G protein subunit beta 3)
- GNB4 (G protein subunit beta 4)
- GNB5 (G protein subunit beta 5)
- GNG10 (G protein subunit gamma 10)
- GNG11 (G protein subunit gamma 11)
- GNG12 (G protein subunit gamma 12)
- GNG13 (G protein subunit gamma 13)
- GNG2 (G protein subunit gamma 2)
- GNG3 (G protein subunit gamma 3)
- GNG4 (G protein subunit gamma 4)
- GNG5 (G protein subunit gamma 5)
- GNG7 (G protein subunit gamma 7)
- GNG8 (G protein subunit gamma 8)
- GNGT1 (G protein subunit gamma transducin 1)
- GNGT2 (G protein subunit gamma transducin 2)
- MAPK14 (mitogen-activated protein kinase 14)
- P2RY1 (purinergic receptor P2Y1)
- P2RY12 (purinergic receptor P2Y12)
- PLA2G4A (phospholipase A2 group IVA)
- SRC (SRC proto-oncogene, non-receptor tyrosine kinase)
- TBXA2R (thromboxane A2 receptor)

Link: http://www.reactome.org/PathwayBrowser/#/R-HSA-392518
